# response to arsenic-containing substance

Organism: Arabidopsis thaliana
Source: Gene Ontology annotations
Aspect: biological process
Evidence codes: IDA direct assay; IEA electronic annotation; IEP expression pattern; IMP mutant phenotype

Any process that results in a change in state or activity of a cell or an organism (in terms of movement, secretion, enzyme production, gene expression, etc.) as a result of an arsenic stimulus from compounds containing arsenic, including arsenates, arsenites, and arsenides.

Genes annotated directly (16):
- AT2G16220 (F-box and associated interaction domains-containing protein): acts upstream of or within, IMP PMID:33340971
- NLM1 (NOD26-like major intrinsic protein 1): acts upstream of or within, IMP PMID:19029297
- PAF1 (proteasome alpha subunit F1): acts upstream of or within, IMP PMID:19453443
- AT2G21045 (Rhodanese/Cell cycle control phosphatase superfamily protein): acts upstream of or within, IMP PMID:25099865
- MAP18 (microtubule-associated protein 18): involved in, IEP PMID:18684332
- AT4G33540 (metallo-beta-lactamase family protein): acts upstream of or within, IEP PMID:17400898
- NIP1;2 (NOD26-like intrinsic protein 1;2): acts upstream of or within, IMP PMID:19029297
- ABCC1 (multidrug resistance-associated protein 1): acts upstream of or within, IMP PMID:21078981
- NIP5;1 (NOD26-like intrinsic protein 5;1): acts upstream of or within, IMP PMID:19029297
- AT4G13180 (NAD(P)-binding Rossmann-fold superfamily protein): acts upstream of or within, IEP PMID:17400898
- CDC25 (Rhodanese/Cell cycle control phosphatase superfamily protein): acts upstream of or within, IMP PMID:16567632
- PHYA (phytochrome A): acts upstream of or within, IMP PMID:17335514
- CAD1: acts upstream of or within, IDA PMID:17390107; IMP PMID:21078981
- AT4G16155 (dihydrolipoamide dehydrogenase): involved in, IMP PMID:20488895; IEA
- LPD1 (lipoamide dehydrogenase 1): involved in, IMP PMID:20488895; IEA
- HSP90.1 (heat shock-like protein): acts upstream of or within, IEP PMID:16668895

Shown not to apply (1):
- CDC25 : involved in, IMP PMID:25464340

Further genes annotated to more specific terms (2):
- MYB40 (myb domain protein 40)
- PHR1

Identifier: GO:0046685
Synonyms: response to arsenic
Parent terms: is a response to chemical
Child terms with annotated genes: cellular response to arsenic-containing substance (1); detoxification of arsenic-containing substance (3); response to arsenite ion (1)
